Organism: Homo sapiens
Source: miEAA, miRTarBase mature

microRNAs (23):
- hsa-miR-1229-3p
- hsa-miR-1260b
- hsa-miR-129-1-3p
- hsa-miR-129-2-3p
- hsa-miR-27a-3p
- hsa-miR-3609
- hsa-miR-421
- hsa-miR-4666a-5p
- hsa-miR-4712-3p
- hsa-miR-4768-5p
- hsa-miR-493-3p
- hsa-miR-548ah-5p
- hsa-miR-548m
- hsa-miR-586
- hsa-miR-6504-3p
- hsa-miR-6735-3p
- hsa-miR-6832-3p
- hsa-miR-6833-3p
- hsa-miR-6856-3p
- hsa-miR-6870-3p
- hsa-miR-6873-3p
- hsa-miR-6878-3p
- hsa-miR-942-5p

microRNA set: TRIM27
